# purine nucleoside transmembrane transport

Organism: Canis lupus familiaris
Source: Gene Ontology annotations
Aspect: biological process
Evidence codes: IBA biological aspect of ancestor; IEA electronic annotation

The process in which a purine nucleoside is transported across a membrane. A purine nucleoside is a purine base covalently bonded to a ribose or deoxyribose sugar.

Genes annotated directly (4):
- SLC25A26 (solute carrier family 25 member 26): involved in, IEA
- SLC29A1 (solute carrier family 29 member 1): involved in, IEA
- SLC29A2 (solute carrier family 29 member 2): involved in, IEA
- SLC28A3 (solute carrier family 28 member 3): involved in, IBA; IEA

Identifier: GO:0015860
Synonyms: purine nucleoside membrane transport
Parent terms: is a purine-containing compound transmembrane transport; is a nucleoside transmembrane transport
